# signaling receptor complex

Organism: Macaca mulatta
Source: Gene Ontology annotations
Aspect: cellular component
Evidence codes: IBA biological aspect of ancestor; IEA electronic annotation; ISS sequence or structural similarity

Any protein complex that binds a signaling molecule such as a hormone, neurotransmitter, molecular pattern recognition receptor (PAMPs and DAMPS), or an intracellular messenger to initiate a change in cell function.

Genes annotated directly (2):
- RAMP2 (receptor activity modifying protein 2): part of, IBA; IEA; ISS
- ADRB3 (adrenoceptor beta 3): part of, IEA; ISS

Genes annotated directly: part of, IEA (120):
A0A1D5QMG0 ABCG5 ACVR1B ACVR2A ACVR2B ADCYAP1R1 ADGRV1 ADRA2A ADRB2 APP CD36 CD8A CDC20 CR1L CR2 CSF1 CUBN ENG EPO EPOR FCRL5 FSHB FSHR GABRQ GHR
GPBAR1 GPR101 GPR119 GPR20 GPR63 GPR84 GRM7 IFNAR1 IFNAR2 IGF1R IL13 IL1RAP IL20RA IL20RB IL22 IL22RA1 IL23R IL24 IL27 IL27RA IL34 IL36R IL4R IMPG2 INSR
INSRR ITGA3 ITGB1 ITGB2 ITGB3 ITGB4 ITGB5 ITGB6 ITGB7 ITLN1 ITPR2 ITPR3 KLRC2 KLRD1 LDLR LEP LIFR LOC711329 LOXL4 LRP1 LRP5 LRP8 LY96 MCOLN1 MTNR1A
MTTP NBR1 NLGN1 NOTCH2 NOTCH3 NPR1 NR1H3 NR1H4 NR3C2 P2RX3 P2RX6 PEX5L PIGR PKD2L1 PLXDC1 PTPRA PTPRN2 RIPK1 RNMT RXRA SCIMP SLITRK5 SMAD3 TAOK2 TAS1R2
TGFBR1 TGFBR2 TGFBR3 THPO TLR1 TLR10 TLR4 TLR6 TLR7 TM7SF2 TMEM219 TNFRSF11B TRADD TRAF2 TRPC1 TRPV3 TSHR VDR VIPR1 VLDLR

Genes annotated directly: part of, IBA (50):
A0A5F7ZQN8, ALK, AMHR2, AMN, AXL, BMPR1A, BMPR1B, BMPR2, CD200R1L, CRLF1, CSF3R, DDR2, EPHA1, EPHA2, EPHA8, EPHB4, FGFR2, FGFR3, FLT3, GFRA1, GFRA2, GFRA3, GFRA4, GFRAL, GPRC5A,
GPRC5B, GPRC5D, IL12RB1, IL12RB2, IL13RA1, IL31RA, IL3RA, IL5RA, KCTD12, KDR, LOC106995742, LTK, MERTK, MET, MST1R, PDGFRB, PRLR, PTPRQ, ROR2, ROS1, RYK, SDK2, TEK, TIE1, TYRO3

Genes annotated directly: part of, IBA; IEA (32):
CD200R1, CSF1R, DDR1, EGFR, ERBB2, ERBB3, ERBB4, FGFR1, FLT1, FLT4, GPR160, GPR37, GPR61, GPR62, GPRC5C, IL13RA2, KCTD16, KCTD8, KIT, LEPR, LRP1B, MUSK, NOTCH1, NTRK2, OLR1,
P2RX2, PLA2R1, PTPRB, RET, ROR1, TLR2, TNFRSF1A

Genes annotated directly: part of, IEA; IBA (8):
ABCG8, GPR37L1, IL6ST, LRP2, NTRK1, NTRK3, RAMP1, RAMP3

Further genes annotated to more specific terms (209):
IFNL1, GRM1, SHISA8, LIME1, GABRA4, CHRNA9, SYK, CHRNA5, ITGA11, CHRNB1, GABRG2, TRAF6, GP9, IL15RA, TNFRSF6B, CD3G, AIP, APBB1IP, GABRR3, ARNT2, CPT1C, GRIA4, ITGA10, AHRR, CHRNA10,
CHRNA2, PLXNA2, LTB, ALCAM, GABRR2, HTR3A, EPS8, IL4, GRIK1, HJV, BMAL2, LTA, ITGBL1, PLXND1, SHISA6, CSF2, CHRNB4, CACNG7, IL18R1, CACNG4, CXCR1, IL2RG, GRID1, HTR3E, OLFM3,
GRIA3, A0A1D5QXE5, GRIK2, CXCR2, CD74, GABRA2, GRID2, CHRNB2, ACVR1C, GABRA1, IL2, HTR2A, CACNG8, BMP2, TNFRSF14, ITGA7, ITGA6, TF, ITGA2B, PTPN6, SDCBP, PLXNA4, GABRP, CHRNA3, GRIA2,
TRIL, GABBR1, DLG4, IL6, GABRB3, IL18, CHRND, GRIN1, PLXNB1, CHRNA1, IL2RB, GRIN2B, CD44, A0A5F8A7T3, GABRA6, GP1BB, GRIN2D, HTRA2, ABHD12, ACKR1, GABRD, TRAF5, ITGA2, TAS1R3, TRAF3,
NRN1, TFR2, TRAT1, CHRNE, GABRG1, SHISA9, HTR2B, GRIK3, ITGA8, JAK2, HFE, GRIK4, ARNT, GPR156, CHRNA6, OSMR, CD247, LTBR, ITGB8, LOC719678, HSP90AB1, GABRE, AHR, GRIA1, IL6R,
GABRG3, ACVRL1, BMAL1, PLXNA3, HTR1B, A0A5F8A9L9, CSF2RB, CD79A, CALCR, CHRNA7, B2M, CD79B, CD6, ITGA1, GABRA3, GRIK5, DRD2, HTR3C, PLXNB2, A0A5F7ZXT0, PLXNC1, CALCRL, ACVR1, GABBR2, TFRC,
IL18RAP, DRD1, CACNG5, IL15, IL10, GRIN2A, A0A5F7ZXU2, IL20, CD14, VWC2, SACM1L, CD3E, IL18BP, IL2RA, SKAP1, ZAP70, ITGAM, HTR3B, TNFSF14, IL10RA, ITGAV, GABRB1, GP5, CD3D, GABRR1,
GABRA5, CACNG2, CD40, CHRNA4, CHRNG, ITGAE, NCBP3, CXCL8, HTR2C, ITGA5, ITGA4, SEMA4D, IL22RA2, CHRNB3, CMKLR2, GRIN2C, ITGA9, EMILIN1, BIRC2, VWC2L, PLXNA1, IFNLR1, GRIN3B, RARRES2, RNF31,
GABRB2, IL1R2, ABHD6, CACNG3, GRIN3A, ITGAD, A0A1D5QMZ3, CNTFR, ITGAL

Identifier: GO:0043235
Parent terms: is a protein-containing complex
Child terms with annotated genes: semaphorin receptor complex (10); tumor necrosis factor receptor superfamily complex (8); aryl hydrocarbon receptor complex (9); macrophage migration inhibitory factor receptor complex (2); lipopolysaccharide receptor complex (4); growth hormone receptor complex (1); serotonin receptor complex (5); G protein-coupled serotonin receptor complex (4); plasma membrane signaling receptor complex (192); decoy receptor complex (6); GABA receptor complex (21); taste receptor complex (2); interleukin-15 receptor complex (4); interleukin-10 receptor complex (2)
